Phenotype: abnormal fat cell morphology
Species: Mus musculus
Database: Mouse Genome Informatics, Mammalian Phenotype annotations of single-gene genotypes
Description: any structural anomaly of a fat-storing cell found mostly in the abdominal cavity and subcutaneous tissue of mammals
Identifier: MP:0009115
Synonyms: abnormal adipocyte morphology; abnormal lipocyte morphology
Parent terms: is a abnormal adipose tissue morphology
Child terms with annotated genes: increased fat cell size (78); abnormal brown fat cell morphology (55); abnormal white fat cell morphology (128); decreased fat cell size (101); abnormal fat cell differentiation (34); abnormal fat cell mitochondrial morphology (4); abnormal beige fat cell morphology (3)

Genes whose perturbation gives this phenotype (40):
- Abcg1 (ATP binding cassette subfamily G member 1): Abcg1<tm1Asch>/Abcg1<tm1Asch> PMID:17194745
- Aebp1 (AE binding protein 1): Aebp1<tm1Hsro>/Aebp1<tm1Hsro> PMID:17299101
- Apoe (apolipoprotein E): Apoe<tm3(APOE*4)Mae>/Apoe<tm3(APOE*4)Mae> PMID:18725890
- Arid5b (AT-rich interaction domain 5B): Arid5b<tm1Whit>/Arid5b<tm1Whit> PMID:17962384
- Bbs12 (Bardet-Biedl syndrome 12): Bbs12<tm1.1Vmar>/Bbs12<tm1.1Vmar> PMID:22958920
- C5ar2 (complement component 5a receptor 2): C5ar2<tm1Gdy>/C5ar2<tm1Gdy> PMID:17641279
- Cav1 (caveolin 1, caveolae protein): Cav1<tm1Mls>/Cav1<tm1Mls> PMID:11739396; Cav1<tm1Mls>/Cav1<tm1Mls> PMID:15111495; Cav1<tm1Mls>/Cav1<tm1Mls> PMID:23652019
- Cavin2 (caveolae associated 2): Cavin2<tm1(KOMP)Vlcg>/Cavin2<tm1(KOMP)Vlcg> PMID:23652019
- Cbl (Cbl proto-oncogene): Cbl<tm1Ddlb>/Cbl<tm1Ddlb> PMID:15520865
- Cd209d (CD209d antigen): Cd209d<tm1.1Cfg>/Cd209d<tm1.1Cfg> PMID:23118208
- Cebpa (CCAAT/enhancer binding protein alpha): Cebpa<tm1.1(Cebpb)Ylee>/Cebpa<tm1.1(Cebpb)Ylee> PMID:10982846
- Cidec (cell death-inducing DFFA-like effector c): Cidec<tm1Pli>/Cidec<tm1Pli> PMID:18682832
- Clec11a (C-type lectin domain family 11, member a): Clec11a<em1Sjm>/Clec11a<em1Sjm> PMID:27976999
- Dmbx1 (diencephalon/mesencephalon homeobox 1): Dmbx1<tm1Sse>/Dmbx1<tm1Sse> PMID:17873059
- Ebf2 (early B cell factor 2): Ebf2<tm1.1Ggc>/Ebf2<tm1.1Ggc> PMID:16326388
- Eif6 (eukaryotic translation initiation factor 6): Eif6<tm1Sbif>/Eif6<+> PMID:18784653
- Ercc2 (excision repair cross-complementing rodent repair deficiency, complementation group 2): Ercc2<tm2(ERCC2)Jhjh>/Ercc2<tm2(ERCC2)Jhjh> PMID:9651581
- Gdf3 (growth differentiation factor 3): Gdf3<tm1Zuk>/Gdf3<tm1Zuk> PMID:19008465
- Id4 (inhibitor of DNA binding 4): Id4<tm1Fsky>/Id4<tm1Fsky> PMID:20628571
- Jdp2 (Jun dimerization protein 2): Jdp2<tm1Kkyo>/Jdp2<tm1Kkyo> PMID:17464331
- Lep (leptin): Lep<ob>/Lep<ob> PMID:5059196
- Lipe (lipase E, hormone sensitive type): Lipe<tm1Gam>/Lipe<tm1Gam> PMID:11316346
- Lpin1 (lipin 1): Lpin1<fld>/Lpin1<fld> PMID:10884287; Lpin1<fld-2J>/Lpin1<fld-2J> PMID:11138012
- Ly6a (lymphocyte antigen 6 family member A): Ly6a<tm1Pmf>/Ly6a<tm1Pmf> PMID:12732718
- Mapk8 (mitogen-activated protein kinase 8): Mapk8<tm1Wag>/Mapk8<tm1Wag> PMID:12447443
- Mir188 (microRNA 188): Mir188<em1Xhl>/Mir188<em1Xhl> PMID:25751060
- Ninj2 (ninjurin 2): Ninj2<em1Cqxu>/Ninj2<em1Cqxu> PMID:36504350
- Pde3b (phosphodiesterase 3B, cGMP-inhibited): Pde3b<tm1Yhc>/Pde3b<tm1Yhc> PMID:17143332
- Pik3r1 (phosphoinositide-3-kinase regulatory subunit 1): Pik3r1<tm1Khn>/Pik3r1<tm1Khn> PMID:14673165
- Pnpla3 (patatin-like phospholipase domain containing 3): Pnpla3<tm1.1Hobb>/Pnpla3<tm1.1Hobb> PMID:24917523; Pnpla3<tm2.1Hobb>/Pnpla3<tm2.1Hobb> PMID:24917523
- Pnrc2 (proline-rich nuclear receptor coactivator 2): Pnrc2<tm1Shch>/Pnrc2<tm1Shch> PMID:17971453
- Ppard (peroxisome proliferator activator receptor delta): Ppard<tm1.1Rev>/Ppard<tm1.1Rev> PMID:11756685
- Pparg (peroxisome proliferator activated receptor gamma): Pparg<tm1Mae>/Pparg<+> PMID:15254591; Pparg<tm1Tka>/Pparg<+> PMID:10549291
- Ppargc1a (peroxisome proliferative activated receptor, gamma, coactivator 1 alpha): Ppargc1a<tm1Dpk>/Ppargc1a<tm1Dpk> PMID:18628400
- Ppargc1b (peroxisome proliferative activated receptor, gamma, coactivator 1 beta): Ppargc1b<tm1.1Dpk>/Ppargc1b<tm1.1Dpk> PMID:18628400
- Ptpn1 (protein tyrosine phosphatase, non-receptor type 1): Ptpn1<tm1Bbk>/Ptpn1<tm1Bbk> PMID:10891488
- Reep1 (receptor accessory protein 1): Reep1<Gt(OST398247)Tigm>/Reep1<Gt(OST398247)Tigm> PMID:27638887
- Serpina12 (serine (or cysteine) peptidase inhibitor, clade A (alpha-1 antiproteinase, antitrypsin), member 12): Serpina12<tm1Jwada>/Serpina12<tm1Jwada> PMID:22837305
- Spart (spartin): Spart<tm1.1Xen>/Spart<tm1.1Xen> PMID:22619377
- Sugct (succinyl-CoA glutarate-CoA transferase): Sugct<tm1.2Kald>/Sugct<tm1.2Kald> PMID:31722069

Further genes annotated to more specific terms (205):
Abcg5, Abcg8, Abhd6, Acad8, Acer1, Acot11, Acot13, Ad, Adcy3, Adgra1, Adipor2, Agpat2, Agt, Agtr2, Agtrap, Aida, Akr1b7, Alkal2, Alkbh7, Alms1, Ank2, Ankrd26, Ap1s2, Apmap, Apol6,
Aqp7, Arhgef11, Arrdc3, Arv1, Asap1, Atm, Bbs2, Bmal1, Brd2, Bscl2, Bub1b, C2cd5, Cby1, Ccdc3, Ccdc92, Ccl2, Ccny, Cdkn1a, Cdkn1b, Cers6, Ces1d, Ces1g, Cidea, Cideb, Clock,
Clstn3, Cmklr2, Cnot3, Cnot6l, Coprs, Creb3, Crebbp, Crhr2, Crtc3, Csf2, Cspg4, Ctf1, Cxcl14, Cyp19a1, Cyp4x1, Ddi2, Dlk1, Dok1, Dusp1, E2f1, Ehd2, Enpp1, Epg5, Eprs1, Esr1,
Esrra, Fam13a, Fcor, Fen1, Ffar4, Fgf21, Fgl1, Fmo5, Foxa3, Foxo6, Fto, G0s2, Gk5, Gm16364, Gnas, Gpd2, Gpr82, Hat1, Hdc, Hif1an, Hrh1, Ifrd1, Ifrd2, Igf2bp2, Il11,
Insig1, Irx3, Itih5, Itprid2, Jup, Kdm3a, Kl, Ksr1, Lclat1, Lcn2, Lepr, Lgals12, Lipa, Lmna, Lncenc1, Lnpep, Lpin3, Lrp6, Lyplal1, Lztfl1, Maf1, Mark4, Mc2r, Mc3r, Mfsd2a,
Mir22, Mir378a, Mir485, Mirc33, Mirc54, Mmp19, Mogat2, Mpzl3, Mrap2, Ncoa3, Ncor1, Ncor2, Nmu, Nos3, Npr3, Nr1h4, Nr2c2, Oma1, Opa3, Opn3, Or12d17, Pck1, Pcna, Pgf, Pgrmc1,
Phf2, Pik3c2g, Pik3ca, Plaat3, Plac8, Plin1, Plin2, Plin3, Plscr1, Plscr3, Pnliprp1, Pomc, Pon3, Prdx3, Prkag2, Prkg1, Prlh, Prox1, Ptpn11, Rab18, Ralgapa1, Rapgef3, Rbl1, Saa3, Samd4,
Serpina3c, Sertad2, Sik2, Sik3, Slc2a4, Sln, Snap25, Snrk, Sorbs1, Sprtn, Sra1, Taf7l, Tbc1d4, Tchp, Tgfb1, Tlr2, Tlr4, Traj18, Trib1, Trpv1, Twist2, Tyk2, Wdr13, Wdtc1, Wwtr1,
Zbtb22, Zfp217, Zfp251, Zfp467, Zfp516
